# PUS7

Organism: Homo sapiens
Source: miEAA, miRTarBase mature

microRNAs (5):
hsa-miR-155-5p, hsa-miR-26b-5p, hsa-miR-32-5p, hsa-miR-34a-5p, hsa-miR-505-3p
